# IL-7

Organism: Rattus norvegicus
Source: NetPath, Enrichment Map gene sets
Note: members projected from human orthologs

Genes (25):
- Akt1 (AKT serine/threonine kinase 1)
- Bad (BCL2-associated agonist of cell death)
- Cblb (Cbl proto-oncogene B)
- Foxo1 (forkhead box O1)
- Foxo3 (forkhead box O3)
- Fyn (FYN proto-oncogene, Src family tyrosine kinase)
- Gsk3a (glycogen synthase kinase 3 alpha)
- Gsk3b (glycogen synthase kinase 3 beta)
- Il2rg (interleukin 2 receptor subunit gamma)
- Il7 (interleukin 7)
- Il7r (interleukin 7 receptor)
- Irs1 (insulin receptor substrate 1)
- Irs2 (insulin receptor substrate 2)
- Jak3 (Janus kinase 3)
- Map2k1 (mitogen activated protein kinase kinase 1)
- Map2k2 (mitogen activated protein kinase kinase 2)
- Mapk1 (mitogen activated protein kinase 1)
- Mapk3 (mitogen activated protein kinase 3)
- Pik3r1 (phosphoinositide-3-kinase regulatory subunit 1)
- Shc1 (SHC adaptor protein 1)
- Stam (signal transducing adaptor molecule)
- Stat1 (signal transducer and activator of transcription 1)
- Stat3 (signal transducer and activator of transcription 3)
- Stat5a (signal transducer and activator of transcription 5A)
- Stat5b (signal transducer and activator of transcription 5B)
